skin hyperplasia
Mus musculus, Mouse Genome Informatics, Mammalian Phenotype annotations of single-gene genotypes

increase in the number of normal cells in normal arrangement in the skin, typically resulting in increased thickness

Identifier: MP:0001214
Synonyms: hyperplastic skin
Parent terms: is a abnormal skin cell number

Genes whose perturbation gives this phenotype (9):
- Cal5: Cal5/Cal5<+>
- Card14 (caspase recruitment domain family, member 14): Card14<em9Lutzy>/Card14<+> PMID:29689250
- Col1a1 (collagen, type I, alpha 1): Col1a1<tm1(tetO-Lin28a)Gqda>/Col1a1<+> PMID:20512147
- Hr (Hr, lysine demethylase and nuclear receptor corepressor): Hr<tm1Cct>/Hr<tm1Cct> PMID:15280217
- Parp1 (poly (ADP-ribose) polymerase family, member 1): Parp1<tm1Zqw>/Parp1<tm1Zqw> PMID:7698643
- Pinx1 (PIN2/TERF1 interacting, telomerase inhibitor 1): Pinx1<tm1.1Kplu>/Pinx1<+> PMID:21436583
- Rhbdf2 (rhomboid 5 homolog 2): Rhbdf2<cub>/Rhbdf2<cub> PMID:28655741; Rhbdf2<em2Mvw>/Rhbdf2<em2Mvw> PMID:28655741; Rhbdf2<cub>/Rhbdf2<cub> PMID:29116018
- Tbk1 (TANK-binding kinase 1): Tbk1<tm1.1Lex>/Tbk1<tm1.1Lex> PMID:20651301
- Zfp14 (zinc finger protein 14): Zfp14<tm1Xch>/Zfp14<tm1Xch> PMID:36349645; Zfp14<tm1Xch>/Zfp14<+> PMID:36349645
